Organism: Gallus gallus
Source: Gene Ontology annotations
Aspect: cellular component
Evidence codes: IBA biological aspect of ancestor; IEA electronic annotation

Genes annotated directly (4):
- DNAH1: part of, IEA
- WDR63 (WD repeat domain 63): part of, IBA
- DNAH7: part of, IEA
- DNAH12: part of, IBA

GO term: inner dynein arm
Inner arm structure present on the outer doublet microtubules of ciliary and flagellar axonemes. The structure of inner dynein arms is complex and may vary within the axoneme. Inner dynein arms are heteromeric, comprising 8 different heavy chains and various subunits. Inner and outer dynein arms have different functions in the generation of microtubule-based motility.
Identifier: GO:0036156
Synonyms: inner dynein arm complex
Parent terms: is a axonemal dynein complex
